signal recognition particles present in decreased numbers
Schizosaccharomyces pombe, PomBase single-locus phenotype annotations

A physical cellular phenotype observed in the vegetative growth phase of the life cycle in which cells contain fewer signal recognition particles (SRPs) than normal.

Identifier: FYPO:0002449
Synonyms: fewer signal recognition particles present during vegetative growth; signal recognition particles present in decreased numbers during vegetative growth; signal recognition particles present in reduced numbers; SRPs present in decreased numbers
Parent terms: is a abnormal subcellular component during vegetative growth

Genes whose perturbation gives this phenotype (1):
- smn1 (SMN complex subunit Smn1/Gem1): tdSMN (fusion_or_chimera, Not assayed or wild type, gel electrophoresis) PMID:23221635
